Organism: Macaca mulatta
Source: Gene Ontology annotations
Aspect: biological process
Evidence codes: ISS sequence or structural similarity

Genes annotated directly (1):
- CXADR (CXADR Ig-like cell adhesion molecule): involved in, ISS

GO term: primordial germ cell migration
The orderly movement of a cell specialized to produce haploid gametes through the embryo from its site of production to the place where the gonads will form.
Identifier: GO:0008354
Synonyms: embryonic germ cell migration
Parent terms: is a cell migration; part of gamete generation
